Organism: Homo sapiens
Source: Harmonizome dataset GO Biological Process Annotations 2025
Set type: biological process
Association: gene-biological process associations from curated gene annotations
Measurement: association by literature curation

Genes (10):
- FUT9 (fucosyltransferase 9)
- FUT7 (fucosyltransferase 7)
- FUT4 (fucosyltransferase 4)
- HSD17B14 (hydroxysteroid 17-beta dehydrogenase 14)
- FUT1 (fucosyltransferase 1 (H blood group))
- FUT8 (fucosyltransferase 8)
- FUT2 (fucosyltransferase 2 (H blood group))
- FUT6 (fucosyltransferase 6)
- FUT5 (fucosyltransferase 5)
- POFUT3 (protein O-fucosyltransferase 3)

Gene list: L-fucose metabolic process
The chemical reactions and pathways involving L-fucose, 6-deoxy-L-galactose, a sugar that occurs in fucans, a class of polysaccharides in seaweeds, especially Fucus species, and in the cell wall matrix of higher plants. (Gene Ontology, GO_0042354)
Link: http://amigo.geneontology.org/amigo/term/GO:0042354
